Organism: Homo sapiens
Source: Enrichr library Rummagene transcription factors
Set type: gene sets mined from supplementary tables of open-access papers
Resource: https://rummagene.com/

Genes (229):
ABCC4, ABL1, ACSF3, ACSL6, ACTB, ACVR1, ADAMTS14, AFF1, AGO2, ALDH2, ANK1, ANKRD9, ANPEP, AP1M1, ARID1A, ARID3A, ARRB1, ATP2A3, ATP2B4, BCR, BMP2K, BPTF, BSG, C2CD2, CALM2,
CALML3, CAP1, CAPZB, CCND3, CDC14A, CDH1, CDH23, CDT1, CDYL, CEBPE, CFLAR, CHURC1-FNTB, CLIP1, CMPK2, COL1A1, COL23A1, COL9A1, COMMD7, CORO1C, COX4I2, COX7C, CPEB4, CPOX, CREB3L2, CREB3L3,
CSF2, CSF3, CSF3R, CTSB, CUL4A, CUX1, DCTN6, DEDD2, DEGS1, DMAP1, DNAI2, DNAJC6, DNMT3A, DOK2, DPF3, E2F2, ELF1, EPAS1, EPB41, EPB41L1, EPHA2, EPM2AIP1, EWSR1, FABP6, FBLN2,
FGFR3, FNTB, FOSL2, FOXO1, FOXO3, FTH1, FUBP3, G6PC2, GAB1, GADD45A, GATA1, GATA2, GATA6, GLB1, GLUL, GNA12, GOLGA4, GOLIM4, GPR37L1, GYPC, HDAC11, HEXIM1, HEXIM2, HIVEP1, HK1,
HS3ST3A1, HSPG2, IL10, IL6R, INO80C, IQGAP2, ITGB5, ITPR1, JARID2, KAT6A, KCND1, KCNH2, KCNK1, KCNN3, KCNQ4, KIF2A, KLC2, KRT19, KRT2, KSR1, LAPTM5, LEF1, LEO1, LIPC, LMO2,
LY86, MAN1A1, MAP3K5, MAPK13, MAPKAPK2, MARK3, MBNL1, MED29, MEIS1, MICAL2, MICAL3, MYH9, MYLIP, MYO18A, MYO1D, NDST1, NDUFV2, NEK6, NLK, NOS3, NOTCH1, NPRL3, NUP153, OR10V1, ORAI2,
OSBPL6, PHF21A, PICALM, PIM1, PIP5K1B, PKP1, PLXNA2, PPARGC1B, PPP1R15A, PPP1R9B, PRAM1, PRKAB1, PRKAR2B, PRKCA, PRKCB, PSAP, PTK2B, PTPRJ, RAI14, RAP1A, RAP1GAP, RAPGEF5, RHAG, RHOG, RPS6KA1,
RPS6KA2, RRAGC, RSAD2, RXRA, S1PR1, SAMSN1, SEC14L1, SERPINH1, SETD3, SGMS1, SH3BP5, SH3GL1, SKAP1, SLC2A1, SLC4A1, SLC7A8, SMAD3, SNAI3, SNX27, SORBS1, SP4, SPN, SPOCD1, SPTB, ST3GAL2,
ST3GAL4, ST3GAL5, ST6GAL1, STIM1, STIM2, TFRC, TGM2, TNFAIP3, TNFRSF1B, TNIK, TNIP1, TRIM63, TUBA1B, TUBB1, TULP2, UBASH3B, UBE2H, UBE2O, UBR5, UCHL5, UCK2, UROD, WDR59, ZBTB16, ZC3HAV1,
ZFP36, ZFPM1, ZFPM2, ZMIZ1

Gene list: PMC10246347-12859 2023 5340 MOESM7 ESM.xlsx-GATA1 HDAC PPI-Supplementary Table 9 GATA1-HDAC2 Regulatory Network Nodes Proteins Are Represented Both As Official Gene Names And Taxon GATA1
Study: PMC10246347
